AMIFAMPRIDINE
Homo sapiens, Probes & Drugs

Targets (41):
- AMPC: biochemical pActivity 6.15
- KCNA1 (potassium voltage-gated channel subfamily A member 1): blocker; drug target
- KCNA10 (potassium voltage-gated channel subfamily A member 10): blocker; drug target
- KCNA2 (potassium voltage-gated channel subfamily A member 2): blocker; drug target
- KCNA3 (potassium voltage-gated channel subfamily A member 3): blocker; drug target
- KCNA4 (potassium voltage-gated channel subfamily A member 4): blocker; drug target
- KCNA5 (potassium voltage-gated channel subfamily A member 5): blocker; drug target
- KCNA6 (potassium voltage-gated channel subfamily A member 6): blocker; drug target
- KCNA7 (potassium voltage-gated channel subfamily A member 7): blocker; drug target
- KCNB1 (potassium voltage-gated channel subfamily B member 1): blocker; drug target
- KCNB2 (potassium voltage-gated channel subfamily B member 2): blocker; drug target
- KCNC1 (potassium voltage-gated channel subfamily C member 1): blocker; drug target
- KCNC2 (potassium voltage-gated channel subfamily C member 2): blocker; drug target
- KCNC3 (potassium voltage-gated channel subfamily C member 3): blocker; drug target
- KCNC4 (potassium voltage-gated channel subfamily C member 4): blocker; drug target
- KCND1 (potassium voltage-gated channel subfamily D member 1): blocker; drug target
- KCND2 (potassium voltage-gated channel subfamily D member 2): blocker; drug target
- KCND3 (potassium voltage-gated channel subfamily D member 3): blocker; drug target
- KCNF1 (potassium voltage-gated channel modifier subfamily F member 1): blocker; drug target
- KCNG1 (potassium voltage-gated channel modifier subfamily G member 1): blocker; drug target
- KCNG2 (potassium voltage-gated channel modifier subfamily G member 2): blocker; drug target
- KCNG3 (potassium voltage-gated channel modifier subfamily G member 3): blocker; drug target
- KCNG4 (potassium voltage-gated channel modifier subfamily G member 4): blocker; drug target
- KCNH1 (potassium voltage-gated channel subfamily H member 1): blocker; drug target
- KCNH2 (potassium voltage-gated channel subfamily H member 2): blocker; drug target
- KCNH3 (potassium voltage-gated channel subfamily H member 3): blocker; drug target
- KCNH4 (potassium voltage-gated channel subfamily H member 4): blocker; drug target
- KCNH5 (potassium voltage-gated channel subfamily H member 5): blocker; drug target
- KCNH6 (potassium voltage-gated channel subfamily H member 6): blocker; drug target
- KCNH7 (potassium voltage-gated channel subfamily H member 7): blocker; drug target
- KCNH8 (potassium voltage-gated channel subfamily H member 8): blocker; drug target
- KCNQ1 (potassium voltage-gated channel subfamily Q member 1): blocker; drug target
- KCNQ2 (potassium voltage-gated channel subfamily Q member 2): blocker; drug target
- KCNQ3 (potassium voltage-gated channel subfamily Q member 3): blocker; drug target
- KCNQ4 (potassium voltage-gated channel subfamily Q member 4): blocker; drug target
- KCNQ5 (potassium voltage-gated channel subfamily Q member 5): blocker; drug target
- KCNS1 (potassium voltage-gated channel modifier subfamily S member 1): blocker; drug target
- KCNS2 (potassium voltage-gated channel modifier subfamily S member 2): blocker; drug target
- KCNS3 (potassium voltage-gated channel modifier subfamily S member 3): blocker; drug target
- KCNV1 (potassium voltage-gated channel modifier subfamily V member 1): blocker; drug target
- KCNV2 (potassium voltage-gated channel modifier subfamily V member 2): blocker; drug target
